Organism: Xenopus laevis
Source: Gene Ontology annotations
Aspect: molecular function
Evidence codes: ISS sequence or structural similarity

Genes annotated directly (1):
- cdk5.L (cyclin-dependent kinase 5 L homeolog): enables, ISS

GO term: acetylcholine receptor activator activity
Interacting (directly or indirectly) with acetylcholine receptors such that the proportion of receptors in the active form is increased.
Identifier: GO:0030549
Parent terms: is a signaling receptor activator activity; is a acetylcholine receptor regulator activity
